mast cell secretagogue receptor activity
Rattus norvegicus, Gene Ontology annotations

Combining with basic secretagogues to initiate pseudo-allergic reactions in mast cells.

Identifier: GO:1990595
Parent terms: is a G protein-coupled receptor activity
Aspect: molecular function
Evidence codes: ISO sequence orthology

Genes annotated directly (1):
- Mrgprx2 (MAS related GPR family member X2): enables, ISO
